Phenotype: abnormal hypoglossal nerve topology
Species: Mus musculus
Database: Mouse Genome Informatics, Mammalian Phenotype annotations of single-gene genotypes
Description: abnormal position of the hypoglossal nerve
Identifier: MP:0013836
Synonyms: abnormal CN-XII position; abnormal hypoglossal nerve position
Parent terms: is a abnormal hypoglossal nerve morphology

Genes whose perturbation gives this phenotype (31):
- Nsun2 (NOL1/NOP2/Sun domain family member 2): Nsun2<tm1a(EUCOMM)Wtsi>/Nsun2<tm1a(EUCOMM)Wtsi>
- Setd5 (SET domain containing 5): Setd5<tm1a(EUCOMM)Wtsi>/Setd5<+>
- Sh3pxd2a (SH3 and PX domains 2A): Sh3pxd2a<tm1b(EUCOMM)Wtsi>/Sh3pxd2a<tm1b(EUCOMM)Wtsi>
- Dhx35 (DEAH-box helicase 35): Dhx35<tm1b(EUCOMM)Wtsi>/Dhx35<tm1b(EUCOMM)Wtsi>
- Flvcr2 (feline leukemia virus subgroup C cellular receptor 2): Flvcr2<tm1a(EUCOMM)Hmgu>/Flvcr2<tm1a(EUCOMM)Hmgu>
- Zmynd11 (zinc finger, MYND domain containing 11): Zmynd11<em1(IMPC)Wtsi>/Zmynd11<em1(IMPC)Wtsi>
- Slc20a2 (solute carrier family 20, member 2): Slc20a2<tm1a(EUCOMM)Wtsi>/Slc20a2<tm1a(EUCOMM)Wtsi>
- H13 (histocompatibility 13): H13<tm1b(KOMP)Wtsi>/H13<tm1b(KOMP)Wtsi>
- B9d2 (B9 protein domain 2): B9d2<tm1a(EUCOMM)Wtsi>/B9d2<tm1a(EUCOMM)Wtsi>
- Brd2 (bromodomain containing 2): Brd2<em1(IMPC)Wtsi>/Brd2<em1(IMPC)Wtsi>
- Actn4 (actinin alpha 4): Actn4<tm1a(EUCOMM)Wtsi>/Actn4<tm1a(EUCOMM)Wtsi>
- Fut8 (fucosyltransferase 8): Fut8<em1(IMPC)Wtsi>/Fut8<em1(IMPC)Wtsi>
- Gm5544 (predicted gene 5544): Gm5544<tm1a(KOMP)Wtsi>/Gm5544<tm1a(KOMP)Wtsi>
- Atg16l1 (autophagy related 16 like 1): Atg16l1<tm1a(EUCOMM)Wtsi>/Atg16l1<tm1a(EUCOMM)Wtsi>
- Ltap1 (lipid transport auxiliary protein 1): 4933434E20Rik<tm1a(EUCOMM)Wtsi>/4933434E20Rik<tm1a(EUCOMM)Wtsi>
- Cfap53 (cilia and flagella associated protein 53): Cfap53<em1(IMPC)Wtsi>/Cfap53<em1(IMPC)Wtsi>
- Auts2 (autism susceptibility candidate 2): Auts2<em1(IMPC)Wtsi>/Auts2<em1(IMPC)Wtsi>
- Rpgrip1l (Rpgrip1-like): Rpgrip1l<tm1a(EUCOMM)Wtsi>/Rpgrip1l<tm1a(EUCOMM)Wtsi>
- D930028M14Rik (RIKEN cDNA D930028M14 gene): D930028M14Rik<tm1a(EUCOMM)Wtsi>/D930028M14Rik<tm1a(EUCOMM)Wtsi>
- Cirsr (corepressor of RBPJ and splicing regulator): Cir1<tm3a(KOMP)Wtsi>/Cir1<tm3a(KOMP)Wtsi>
- Psph (phosphoserine phosphatase): Psph<tm1a(EUCOMM)Hmgu>/Psph<tm1a(EUCOMM)Hmgu>
- Morc2a (microrchidia 2A): Morc2a<em1(IMPC)Wtsi>/Morc2a<em1(IMPC)Wtsi>
- Crim1 (cysteine rich transmembrane BMP regulator 1): Crim1<em1(IMPC)Wtsi>/Crim1<em1(IMPC)Wtsi>
- Prrc2b (proline-rich coiled-coil 2B): Prrc2b<tm1a(EUCOMM)Wtsi>/Prrc2b<tm1a(EUCOMM)Wtsi>
- Xpnpep1 (X-prolyl aminopeptidase (aminopeptidase P) 1, soluble): Xpnpep1<tm1a(KOMP)Wtsi>/Xpnpep1<tm1a(KOMP)Wtsi>
- Ssr2 (signal sequence receptor, beta): Ssr2<tm1b(EUCOMM)Wtsi>/Ssr2<tm1b(EUCOMM)Wtsi>
- Hmgxb3 (HMG box domain containing 3): Hmgxb3<tm1a(EUCOMM)Wtsi>/Hmgxb3<tm1a(EUCOMM)Wtsi>
- Capza2 (capping actin protein of muscle Z-line subunit alpha 2): Capza2<tm1b(KOMP)Wtsi>/Capza2<tm1b(KOMP)Wtsi>
- Smg9 (SMG9 nonsense mediated mRNA decay factor): Smg9<tm1b(EUCOMM)Wtsi>/Smg9<tm1b(EUCOMM)Wtsi>
- Polb (polymerase (DNA directed), beta): Polb<tm1a(KOMP)Wtsi>/Polb<tm1a(KOMP)Wtsi>
- Prmt7 (protein arginine N-methyltransferase 7): Prmt7<tm1a(EUCOMM)Wtsi>/Prmt7<tm1a(EUCOMM)Wtsi>
